# H2A-H2B histone complex chaperone activity

Organism: Xenopus laevis
Source: Gene Ontology annotations
Aspect: molecular function
Evidence codes: IMP mutant phenotype

A histone chaperone that carries a H2A-H2B histone complex.

Genes annotated directly (2):
- nap1l1.L (nucleosome assembly protein 1 like 1 L homeolog): enables, IMP PMID:15928086
- nap1l1.S (nucleosome assembly protein 1 like 1 S homeolog): enables, IMP PMID:15928086

Identifier: GO:0000511
Synonyms: H2A-H2B histone carrier activity
Parent terms: is a histone chaperone activity
